# PIP2(18:1(11Z)/18:3(6Z,9Z,12Z))

Organism: Homo sapiens
Source: Harmonizome dataset HMDB Metabolites of Enzymes
Set type: metabolite
Association: protein-metabolite associations by manual literature curation
Measurement: association by literature curation

Genes (80):
ATP8B2, PLTP, PIGL, ATP10B, TPTE2, INPP5D, ATP10A, PLCB4, PIP4P2, PIGW, PIK3C3, PIGT, PTEN, PTDSS2, PLCB2, PLCD4, PITPNM3, PIGV, PLCG1, PLCB3, PIK3CG, ASAP1, ATP8A1, PIP4P1, PIK3CB,
PLCH2, PIGU, PIGY, PIK3CA, PIGB, PLCB1, PREX1, PLSCR4, PLSCR2, PLCXD3, ATP11A, PLEKHA8, PLA1A, PIGS, PIGN, PLCZ1, ATP9A, PLSCR3, PLSCR5, PIGX, PLCE1, PITPNC1, PITPNB, PLCXD1, INPPL1,
PLCH1, PIGO, PITPNM1, PLCG2, CAVIN2, ATP8A2, ATP8B1, PITPNA, PIGH, ATP8B3, PIGM, PITPNM2, PLCD1, PIK3CD, PIGZ, ATP10D, PLCD3, PIGA, PTDSS1, PIGC, ATP11B, ATP8B4, PLSCR1, PIGG, PLCXD2,
PIGQ, ATP11C, ACAP1, PISD, PIGF

Link: http://www.hmdb.ca/metabolites/HMDB10078
